HCC2279
Homo sapiens, Harmonizome dataset CCLE Cell Line Gene CNV Profiles

cell line derived from lung (Cancer Cell Line Encyclopedia)

Set type: cell line
Association: gene-cell line associations by copy number variation of gene across cell lines
Measurement: copy number variation by microarray

High copy number (1328):
RGS6, SLC8A1-AS1, GCLC, KLHL31, LINC01019, LRRC14B, CCDC127, PLEKHG4B, ADAMTS16, ICE1, LINC01020, LRRC1, MLIP-IT1, TINAG, IRX2-DT, IRX2, LY6E, LY6S-AS1, JRK, LYPD2, SLURP1, THEM6, ARC, GML, CYP11B1,
PSCA, LOC100288181, LY6K, CYP11B2, ADGRB1, LY6E-DT, NEFH, MIR4458, MIR4458HG, LOC729506, IRX1, SNORD123, SNHG18, TAS2R1, MIR4636, SRD5A1, CFAP90, FASTKD3, MIR4278, TENT4A, LINC01018, UBE2QL1, LINC02145, MED10, ADCY2,
NRBP2, PUF60, MIR937, SCRIB, MIR4664, SACK1H, IQANK1, CCDC166, LINC02878, MAPK15, ZNF623, SDHA, GSDMD, NAPRT, MROH6, MAFA, PYCR3, TIGD5, EEF1D, RHPN1, ZC3H3, RHPN1-AS1, PDCD6, SLC9A3-OT1, AHRR,
EXOC3-AS1, EXOC3, TRIP13, SCX, HSF1, BOP1, SLC39A4, DGAT1, VPS28, BRD9, CATSPERQ, SCRT1, SLC52A2, FBXL6, MIR4635, LOC100506688, NKD2, CPSF1, MIR939, MIR1234, ADCK5, MIR4456, SLC9A3, ATPSCKMT, RPL30,
SNORA72, LAPTM4B, RIDA, SEMA5A, ERICH5, LOC442132, IRX4, MIR4277, NDUFS6, MRPL36, GFUS, SLC45A4, LOC728613, SDHAP3, KCNS2, LINC00051, MIR4472-1, TSNARE1, MTRR, LINC01002, GPIHBP1, LOC285692, EPPK1, CCT5, MARCHF6,
ANKRD33B, ROPN1L, DAP, CMBL, MIR875, MIR599, NSUN2, RNF19A, COX6C, RGS22, FBXO43, POLR2K, MIR4471, ZNF34, ZNF251, PPP1R16A, MIR661, LRRC24, LRRC14, C8orf82, ARHGAP39, RECQL4, SLC33A2, ZNF707, GPT,
SLC6A19, ANKRD46, ZNF696, ZFP41, GLI4, TOP1MT, EXOSC4, SHARPIN, MAF1, CYC1, WDR97, GPAA1, OPLAH, GRINA, PARP10, SPATC1, PLEC, TONSL, FOXH1, KIFC2, MIR4457, CLPTM1L, SLC6A3, LPCAT1, ZFTRAF1,
MATN2, POP1, SLC6A18, TERT, GUSBP4, NIPAL2, LY6H, ECHDC2, PODN, SLC1A7, MAGOH, CZIB, CPT2, SPAG1, PABPC1, SLEAR, ZNF517, RPL8, COMMD5, ZNF7, ZNF250, ZNF16, C8orf33, OSR2, STK3,
NEGR1-IT1, SNX31, LOC100507564, MROH1, HGH1, ZDHHC11, ASB17, YWHAZ, NACA4P, SCP2, MIR548D1, MIR548AA1, TMED10P1, ZNF252P-AS1, ZNF252P, LRP8, RSPO2, CEP72, BEND6, BAG2, RAB23, HMGCLL1, ERICH3, HCRTR2, FPGT,
COL21A1, ZNF706, MSH4, SNORD45A, SNORD45C, RABGGTB, SNORD45B, ACADM, LHX8, TPPP, KIAA1586, ZNF451, KCNIP4, DST, ENY2, NUDCD1, SLC44A5, EIF3E, BMP5, PRIM2, GFRAL, SACK1B, VPS13B, ST6GALNAC3, MLIP,
UOX, SAMD13, DNASE2B, ZRANB2-DT, TRHR, EMC2, SYBU, MIR4267, MTERF3, C1QTNF8, PRKACB, SSTR5-AS1, SSTR5, LMF1, SOX8, GNG5, RPF1, CTBS, LINC01555, PTDSS1, TPSB2, TPSAB1, TSR3, BAIAP3, GNPTG,
UBE2I, TPSD1, TTLL7, ZNHIT6, CCN1, TPSG1, CTNND2, CACNA1H, SSX2IP, LMO4, LINC01140, MCOLN2, LPAR3, HS2ST1, CRAMP1, UNKL, TMEM74, ODF2L, CLCA2, ABRA, LOC650226, COL24A1, TYW3, GRHL2, PRR25,
GNG13, CCDC78, CIAO3, METRN, HAGHL, ANTKMT, MIR662, CHTF18, RPUSD1, CLCA4, LOC646626, BCL10, FAM47B, CLCA1, SH3GLB1, MIR3138, SELENOF, LINC01364, MIR4423, MCOLN3, SYDE2, C1orf52, DNAI3, MIR3177, JPT2,
UQCC4, TMEM204, EBAG9, GBP3, PKHD1L1, PHKG1, SUMF2, PRSS27, OR2C1, MTRNR2L4, ZNF174, ZSCAN32, NAA60, ZNF597, C16orf90, ANGPT1, MALL, SNORD60, MIR3180-5, RAB26, MIR4516, NPHP1, MIR1225, PKD1, FAM234A,
ARHGDIG, RGS11, FBXL16, MSLN, MTLN, LOC100507334, MPG, CLCA3P, WDR1, CCDC154, CLCN7, IFT140, CHCHD2, NUPR2, TNNI3K, FPGT-TNNI3K, NEGR1, NLRC3, SNORA15, CCT6A, NIPSNAP2, PSPH, MRPS17, SEPTIN14, ZNF713,
MEFV, OR1F2P, ZNF200, OR1F1, MLST8, TIGD7, ZNF263, ZNF75A, LINC00921, TRAF7, CASKIN1, MIR3178, NTN3, TEDC2, TBC1D24, IFT38, ATP6V0C, AMDHD2, CEMP1, ABCA17P, CCNF, WFIKKN1, METTL26, MCRIP2, BRICD5,
DNASE1L2, E4F1, ECI1, PGP, WDR90, RHBDL1, RHOT2, JMJD8, WDR24, STUB1, TAPT1-AS1, ZBED11, TAPT1, FGFBP2, FGFBP1, PTX4, FBXL5, PDIA2, C1orf146, HPVC1, BTBD8, RPAP2, GLMN, EPHX4, BRDT,
MIR5587, LINC00235, NHLRC4, MIR3176, CAPN15, NME4, PGAP6, DECR2, LOC100134368, PIGQ, PRR35, AXIN1, CRYZ, C1QTNF7, IGFALS, SPSB3, NUBP2, HAGH, EME2, MRPS34, NME3, MAPK8IP3, GBP1, SNORA64, SNHG9,
SNORA10, SNORA78, RPS2, TELO2, ZNF598, GFER, NHERF2, MSRB1, NPW, SYNGR3, RPL3L, NTHL1, NDUFB10, TBL3, NOXO1, RNF151, HS3ST6, FAHD1, LINC01446, MEIOB, LINC00254, GBP7, GBP2, GTF2B, RBMXL1,
KYAT3, PKN2, BST1, CD38, SLX4, SNORD21, OXR1, DNASE1, POLR3K, SRRM2, ELOB, SRRM2-AS1, PRB2, FKBP9P1, ZSCAN10, ZNF213, ZNF205-AS1, ZNF205, PRSS21, PRSS33, PRSS41, FLYWCH2, ZG16B, PRSS30P, KREMEN2,
FLYWCH1, PRSS22, QDPR, CLRN2, MIR4717, MIR3677, MIR940, RNPS1, ABCA3, SLC12A7, LINC01085, LUC7L, TSC2, MIR4798, NUDT4B, LOC100131564, DR1, MRPL28, ZNF518B, RAB11FIP3, GFI1, EVI5, RAB40C, DRD5, MIR548I2,
NCAPG, DCAF16, CC2D2A, MED28, FAM184B, LRRC8C-DT, LRRC8C, GEMIN8P4, LRRC8D, FLJ36777, GRPEL1, TADA2B, LOC100129931, CFAP184, MIR4454, ARHGAP29, TMED5, CCDC18, TBC1D14, GBP4, MIR760, GCLM, RPL5, SNORA66, ABCA4,
TNFRSF12A, HCFC1R1, CLDN9, CLDN6, HTRA3, HSP90AB2P, MMP25, CPEB2, CPEB2-DT, LOC100128770, BICDL2, THOC6, IL32, PAQR4, PKMYT1, GREP1, GBP5, GBP1P1, GBP6, MTF1, YRDC, C1orf122, MANEAL, LINC01343, MTF2,
LRRC8B, PRB1, CLNK, EPHA10, AFAP1-AS1, AFAP1, PSAPL1, LOC100129046, FNBP1L, DIPK1A, SDK1, SH3TC1, GRAP, SNRNP25, LCORL, MIR572, HS3ST1, ZNF326, SMIM22, ROGDI, MIR378D1, GLYR1, UBN1, LOC285484, WFS1,
JAKMIP1, LOC650293, HMX1, LINC01097, LINC01096, NKX3-2, MIR5091, TRAP1, CREBBP, RGPD4, BCAR3, MIR3659, GPR78, VSTM2A-OT1, VSTM2A, TRMT44, ACOX3, GSTM5, LYNX1, LY6D, LDB2, INPP5B, LGI2, SEPSECS, SEPSECS-DT,
CCDC149, PROM1, RHBDF1, DHX15, LINC01587, EVC2, ADCY9, BARHL2, NPRL3, DNAAF8, SEPTIN12, ZNF500, ZNF644, SMIM20, OR2T35, DNTTIP2, MIR573, LOC100505912, MRFAP1L1, BLOC1S4, S100P, MIR4275, PPARGC1A, EVC, TBC1D19,
STIM2, CYTL1, MSX1, HSP90B3P, CDC7, ABLIM2, HFM1, PI4K2B, NSG1, MAN2B2, MRFAP1, LYAR, TMEM128, ZBTB49, LOC93622, STX18, RAB28, CORO7-PAM16, CORO7, PAM16, VASN, STX18-AS1, FHL3, UTP11, POU3F1,
SF3A3, CPZ, SOD3, VOPP1, LANCL2, MIR4274, UBALD1, C16orf96, CCKAR, RBPJ, SEL1L3, ADGRA3, DNAJA3, NUDT16L1, GBA3, LOC100133461, KCNIP4-IT1, MGRN1, BOD1L1, ANAPC4, CRMP1, OTOP1, PPP2R2C, ADRA2C, GLIS2,
NAGPA-AS1, CDIP1, NMRAL1, HMOX2, USP17L30, USP17L21, USP17L28, USP17L22, USP17L20, USP17L5, USP17L29, USP17L26, USP17L27, USP17L24, USP17L25, USP17L19, USP17L17, USP17L15, USP17L13, USP17L12, USP17L11, USP17L10, USP17L18, USP17L9P, USP17L6P,
BCAS1, PHOX2B, HAPSTR1, CFAP99, HBM, HBA1, HBA2, HBQ1, RNF4, ANKS3, ZCCHC4, CACTIN, FZR1, CACTIN-AS1, TBXA2R, DOHH, GIPC3, MFSD12, TEKTIP1, HMG20B, PIP5K1C, TJP3, LOC652276, SLC34A2, GRIN2A,
KIAA0232, ZFR2, APBA3, MATK, MRPL54, RAX2, SMIM24, FLJ42627, NAGPA, TMEM186, ZNF221, PDS5A, ZNF226, LRPAP1, CARHSP1, ZNF233, LAP3, PMM2, LOC100507501, TFAP4, SRL, SLC75A1, GABRA4, NOP14-AS1, NOP14,
ADD1, HTT-AS, COX7B2, ALG1, EEF2KMT, C16orf89, GRK4, TGFBR3, LRRIQ3, HGFAC, SLIT2-IT1, SH2D3A, GPR108, TRIP10, MIR193B, MIR365A, CXCL17, CNFN, LIPE, PAFAH1B3, MEGF8, CIC, TMEM145, PRR19, MXD4,
HAUS3, MIR4800, ZFYVE28, COMMD8, MIR637, DAPK3, SNORD37, EEF2, DTHD1, NMRK2, ATCAY, LINC00955, GNA15, S1PR4, GNA11, TINCR, FAM86EP, EMP2, PSG9, TLE6, THOP1, SGTA, ZNF556, ZNF554, ZNF555,
SLC39A3, DIRAS1, ZNF57, ZNF77, TLE5, TLE2, SAFB2, SMIM14, UGDH-AS1, LOC401127, UGDH, ZNF284, ZNF222, ZNF223, ZNF155, ZNF234, ZNF404, PDPK1, ZNF45, LOC100505715, ABAT, SEC14L5, TNIP2, MIR4718, PTTG2,
TNFSF9, TUBB4A, ZNF227, ZNF112, ZNF235, CD70, GTF2F1, TNFSF14, C3, SEC61G, ACER1, ZNF180, SHISA3, ALKBH7, CLPP, PSPN, ZNF229, CEACAM20, SLC25A41, MRTFB, MIR3940, KHSRP, SAFB, TMED11P, RNF212,
CTBP1-DT, LOC100130872, CTBP1, LIAS, RPL9, TMEM114, METTL22, ARAP2, NCLN, LOC344967, ZBTB7A, CEACAM1, CEACAM8, PIAS4, PARN, PACRGL, NFIC, MYCBP, RRAGC, CYP2A13, ERCC4, GSK3A, ERF, TMEM156, LIMCH1,
MIR574, KLHL5, FAM114A1, TMEM175, GAK, SORCS2, TEKT5, PPL, MSANTD1, ZNF526, DEDD2, HTT, PGCKA1, CYP2F1, ZNF224, LOC100379224, ZNF225, DOK7, ZNF230, ZNF283, IRGC, XRCC1, IRGQ, PINLYP, PLAUR,
ETHE1, ZNF428, SRRM5, ZNF575, ZNF576, CADM4, NRTN, ATF7IP2, SH3BP2, FAM193A, PGM2, RELL1, IDUA, TBC1D1, DGKQ, MICOS13, SPON2, MIR218-1, GRIK5, ZNF574, BEND4, RPL36, HSD11B1L, B9D2, EXOSC5,
TMEM91, SLC25A23, PSG7, CELF5, DCAF4L1, SLC30A9, TMEM33, SHISA9, UVSSA, MIR30C1, MIR30E, WDR19, LOC100128568, CRIPAK, KLB, RFC1, ATP10D, UBE2K, NDUFA11, VMAC, CAPS, MIR4802, RANBP3, UCHL1, GJA9-MYCBP,
GJA9, AXL, HNRNPUL1, CCDC97, BFAR, KLF3-AS1, KLF3, TLR1, TLR6, TLR10, PLA2G10, PIGG, NUBP1, TVP23A, NFYC-AS1, ZNF721, EGFR-AS1, PRR22, DUS3L, MIR4323, LOC100505622, POU2F2, ATP5ME, RABAC1, ATP1A3,
CEACAM22P, LYPD5, KCNN4, SMG9, LYPD3, PHLDB3, RSL1D1, GSPT1, KCTD5, CYP2G1P, FGFRL1, LOC284344, SLC26A1, MAP2K2, ZNF141, ZNF876P, CPPED1, ACSBG2, LONP1, TNFRSF17, ERICH4, B3GNT8, TGFB1, BCKDHA, DMAC2,
ATP8A1, CHRNA9, DEFB131A, CEACAM7, RHOH, CRB3, FUT6, N4BP2, PCDH7, RFX2, SLFNL1, CTPS1, SLFNL1-AS1, USP7, SCMH1, RIMS3, SIRT6, CREB3L3, VAV1, TNP2, PRM1, PRM3, PRM2, FUT3, FUT5,
MACF1, NDUFS5, AKIRIN1, MIR4801, NSUN7, NWD2, LYPD4, DMRTC2, RPS19, CD79A, ARHGEF1, CNGA1, NIPAL1, CEACAM3, PSG2, TXK, LITAF, DEXI, CIITA, PSG3, MAEA, EGFR, CYP2S1, ASPNAT, PTPRS,
PCGF3, ZNRF4, MYL5, SLC49A3, PDE6B, TEX101, IGSF23, PSG6, ZNF732, CD177, PRG1, PEX11G, LOC100128573, SAXO5, MLLT1, CEACAM21, LETM1, CD209, CLEC4M, CEACAM5, CEACAM4, CLEC4G, RBM47, POM121L12, PSG4,
TMEM129, SLBP, ERVK13-1, FAM53A, ANKRD24, KLHL41, BBS5, FASTKD1, CLEC4GP1, CYP2B6, SOCS1, GABRB1, SNN, RHBDL2, SFRP1, DNAH5, CORIN, NFXL1, NUMBL, COQ8B, GABRG1, PSG11, SLC10A4, NFYC, NICOL1,
NELFA, MIR943, SCARNA22, CITED4, KCNQ4, GRAPL, APOC4-APOC2, APOC4, APOC2, APOC1P1, CLPTM1, MIR4531, ZAR1, MIA-RAB4B, RAB4B-EGLN2, EGLN2, RAB4B, MIA, RGS12, ZNF358, POLN, CATSPERD, MCOLN1, FCER2, PCP2,
PET100, XAB2, CAMSAP3, RMI2, CYP2A6, GRXCR1, DENND1C, CFAP210, PHOSPHO2, PPIG, STK32B, BCAR4, CERS6-AS1, FLJ22184, LYPLA2P2, CLEC16A, ZNF684, EVI5L, APBB2, TXNDC11, CYP2B7P, ITPKC, ACTMAP, EBI3, PSG1,
DHRS9, GABRA2, FAM135B, APOC1, PVR, ARHGEF18, SNRPA, CEACAM6, LOC100129917, SLAIN2, NSD2, CTXN1, TIMM44, SNAPC2, LRRC8E, TGFBR3L, RETN, STXBP2, TRAPPC5, MCEMP1, MAP2K7, PCAT19, PNPLA6, ZC3H7A, SPC25,
NOSTRIN, NTAN1, DENND3, DCSTAMP, ANKRD27, RGS9BP, NUDT19, PDCD5, CHRAC1, ABCA11P, G6PC2, LRP12, GUF1, GNPDA2, APOE, CEACAM19, LINC01194, FGFR3, EXO5, CCL25, ELAVL1, YIPF7, CERS4, FAAP24, TACC3,
CEP89, COBL, KLHL23, PHOSPHO2-KLHL23, RRN3, GRB10, KCNK9, ABCB11, CEBPG, PEPD, TRAPPC9, TMIGD2, SHD, FSD1, LOC400684, TICAM1, YJU2, CEACAM16, OCIAD1, LRP2, BMP8A, DPYS, REG1B, LINC03103, MIR4747,
TOMM40, NECTIN2, BCAM, REG3G, AGO2, ZFP69, UHRF1, ZFP69B, SMAP2, ABCC6P2, FLJ25758, FBN3, ZNF507, TRABD2B, PSG5, SSB, MIR3180-4, METTL5, DPP9-AS1, CEBPA, CEBPA-DT, PPIEL, SNORA55, PABPC4, SNX29,
FEM1A, ADGRE4P, HBZ, DPP9, TDRD12, SLC7A9, CYP4A11, CPLX1, MIR7-3, MIR7-3HG, OCIAD2, ARRDC5, PLIN3, MPND, STAP2, BCL3, CBLC, RHPN2, ADGRE1, NPIPA1, KDM4B, REG1A, PLEKHJ1, SF3A2, MIR1227,
KLF10, AMH, MIR4321, OAZ1, JSRP1, PEAK3, MIR5680, RRM2B, RIMS2, GPATCH1, AZIN1, MIR548A3, LINC01124, SP5, CYP4X1, UBR3, GADD45B, LSM7, LMNB2, TIMM13, ZFAT-AS1, SH3GL1, CYP2A7, LOC1720, CYP4Z2P,
CYP4B1, DPY19L3, INSR

Low copy number (1020):
MAGEL2, MIR5692A1, DOCK1, CCNY, RNU5D-1, RNU5E-1, SFMBT2, LILRB4, TRIM16, CLTRN, TVP23C-CDRT4, MEP1A, PDS5B, GK5, MECR, HEY1, PTENP1, ANXA2P2, TMEM64, WWP1, IL7, PKIA, SRSF4, TNNT1, HS1BP3,
FREM2, SNX16, FABP5, PMP2, SLC10A5, ZFAND1, IMPA1, CHMP4C, FABP12, FABP4, FABP9, STMN2, SYNE2, CEBPD, MCM4, UBE2V2, SNAI2, CLXN, LOC100287846, ZC2HC1A, FZD1, LINC00293, CYP51A1, LRRD1, GATAD1,
MGC16142, PEX1, RBM48, SAMD9, SAMD9L, FAM133B, PTPRU, PSKH2, MIR320C1, MTERF1, MIR5708, LINC00967, CRH, TRIM55, LOC401463, BHLHE22, MIR124-2, MIR124-2HG, RRS1, RRS1-DT, ADHFE1, NEDD4L, MRPS28, SRI, SLC25A40,
DBF4, STEAP4, TPD52, GOT2, TEX47, SLC38A7, DPY19L2P4, PPDPFL, GNAT3, GNAI1, HGF, ZMAT4, SETD6, NDRG4, SNORA50A, SNORA46, CD36, MIB1, PRSS3, CREB3, TLN1, TPM2, CA9, MSMP, GBA2,
NPR2, RGP1, SPAG8, FAM221B, HINT2, CCDC107, SIT1, RMRP, ARHGEF39, HRCT1, SPAAR, OR13J1, TMEM8B, TESK1, MIR4667, CD72, OR2S2, CIMIP2B, DCAF12, ANKIB1, KRIT1, AKAP9, PAX5, ZBTB10, LINC00251,
CDH5, LINC00920, BEAN1, STEAP1, TK2, ATP8B5P, ALKAL1, GINS3, STX17, ARMC1, LINC01299, CYP7B1, GRM3, TMEM243, TP53TG1, ABCB4, CROT, ABCB1, UBAP1, SPATA31F2P, DNAJB5, RUNDC3B, FANCG, ATOSB, VCP,
STOML2, PHF24, PIGO, SPATA31G1, SPATA31F1, CCL21, CCL19, CCL27, IL11RA, CNTFR-AS1, ERP44, CLDN12, PRSS54, MIR138-2, RNY4, MT3, MT4, BBS2, MT2A, MT1L, MT1M, MT1E, MT1A, MT1DP, MT1JP,
MT1F, MT1B, MT1X, MT1H, MT1G, MT1IP, ABHD3, RPP25L, SIGMAR1, SOX17, SNORD121A, MTFR1, PDE7A, MYORG, SPMIP6, NUDT2, ZNF704, TMEM60, PHTF2, CDK6, SLC12A3, HERPUD1, RB1CC1, CMTM2, CMTM3,
CKLF, CMTM1, CMTM4, CKLF-CMTM1, NETO2, STEAP2, MAGI2-AS3, ARL2BP, DNAJA2, KATNB1, COQ9, POLR2C, CCDC102A, DOK4, PSME3IP1, CCL22, ADGRG1, ADGRG5, CCL17, CIAPIN1, RSPRY1, USB1, ZNF319, MMP15, NPBWR1,
CSNK2A2, CFAP20, GALT, ZKSCAN5, ZNF394, ZBED8L, PDAP1, PTCD1, BUD31, ARPC1B, ZNF655, TMEM130, MIR3609, TMEM225B, ZSCAN25, MYH16, DNAJC5B, SPDYE7P, SBDSP1, ELAPOR2, MLXIPL, TBL2, BCL7B, DMTF1, FKBP6,
SLC7A13, FZD9, TRIM50, NSUN5, UNC13B, KIF24, BRI3, ENHO, DNAI1, FAM219A, CFAP263, SMURF1, PCMTD1, CCIN, RECK, GNE, SEMA3C, ATP5MF, CPSF4, ATP5MF-PTCD1, BAIAP2L1, AMFR, NUDT21, OGFOD1, MIR3935,
GNAO1-AS1, LOC283856, GNAO1, HPGDS, APOOP5, PRKDC, KIR2DL4, TCEA1, MRPL15, LYPLA1, RP1, TP53TG3D, MAGI2-AS2, ATP6V1H, FGL2, PMS2P9, PRKCZ, MYLK3, VPS35, ORC6, HDIP1, PHKB, VPS37D, METTL27, CLDN4,
CLDN3, ABHD11, BICDL3P, TMEM270, GJC3, TRIM4, OR2AE1, CFAP69, DRC7, ADGRG3, CX3CL1, NPTX2, CPNE2, CYP3A7-CYP3A51P, CYP3A5, CYP3A7, CCDC146, ZNF789, KPNA7, ARPC1A, MIR3914-1, MIR3914-2, NLRC5, TECPR1, CAPNS2,
RPL13AP17, RNF38, CDH11, CLTA, LIMK1, LAT2, EIF4H, GTF2IRD1, MIR590, ELN, RSBN1L, SPIDR, SBF1P1, ZNF3, ZKSCAN1, ZSCAN21, AZGP1P1, AZGP1, CNOT1, GTPBP10, NUP93, DCTN3, ARID3C, MIR5692C2, CYP3A43,
CYP3A4, UBE2R2, TRRAP, STAG3L3, NCF1B, GTF2IRD2P1, NSUN5P2, LOC541473, TMEM68, RGS20, N4BP1, DTX2P1-UPK3BP1-PMS2P11, APTR, ZXDB, TGS1, GPT2, GSAP, STX1A, DNAJC30, MIR4284, BUD23, SPMIP8, CDH8, LPCAT2, BAZ1B,
SLC6A2, STAG3L1, TRIM74, TRIM73, CASTOR2, NCF1C, NSUN5P1, NKAIN3, GGH, TTPA, YTHDF3, NOMO2, RFC2, ADAM22, GPC2, PVRIG, TRAPPC14, GAL3ST4, CASTOR3P, STAG3, MIR4658, LAMTOR4, COPS6, SPDYE3, EPO,
GNB2, GIGYF1, POP7, PILRA, PILRB, SPACDR, MEPCE, PPP1R35, TSC22D4, NYAP1, ZCWPW1, PMS2P1, TFR2, PCOLCE, MOSPD3, ACTL6B, UFSP1, SRRT, TRIP6, EPHB4, SLC12A9, ASPH, MIR4470, CNPY4, MBLAC1,
CELF4, GABRD, SIAH1, LOC100507577, ABCC11, MELK, ANKRD26P1, YWHAG, SSC4D, SPIN2A, PLOD3, FIS1, ZNHIT1, MOGAT3, CLDN15, VGF, AP1S1, NAT16, SERPINE1, ACHE, MIR4653, MUC12, TRIM56, CBLN1, C16orf78,
SEMA3D, PTPN12, MUC17, CNGB1, IRX6, CNTFR, SHCBP1, PMS2P5, STAG3L2, GTF2IRD2B, RCC1L, PMS2P3, SPDYE5, POM121C, LINC00922, SAP25, LRCH4, PCOLCE-AS1, FBXO24, SLC6A10P, RUSC2, TAF6, OPRK1, UBAP2, CCL26,
MIR4540, MIR4475, POM121, SEMA3A, CETP, ABCC12, HSPB1, RHBDD2, MIR4651, SNORA14A, TMEM120A, POR, ZXDA, MAGEH1, PAGE3, MIR4536-1, USP51, PAGE5, PAGE2, MDH2, VCF2, STYXL1, ITFG1, SEMA3E, CCL24,
CES1P2, PPP2R2B, CES5A, ZP3, HIP1, GTF2I, RALYL, GLIPR2, CLIP2, LOC100130298, AGFG2, MIR548W, LONP2, SPIN2B, UBQLN2, FOXR2, PAGE2B, ALAS2, PLLP, HLA-DRB6, NBPF4, MMP2, GTF2IRD2, NCF1, CDK14,
GRHPR, ST18, AP4M1, SLC2A7, EBLN3P, FAAH2, RRAGB, KLF8, MTRNR2L10, WNK3, FAM120C, PFKFB1, SNORA11, MAGED2, TRO, TSR2, GNL3L, ITIH6, FGD1, ENO1-AS1, ENO1, ABCC6P1, TYW1B, IRX5, CRNDE,
CA6, IRX3, TTC7B, KIR3DL1, ELL2, TUBB8, AKTIP, GPC5, PAG1, GPR157, MIR34A, SLC2A5, LOC643802, SMC1A, RIBC1, MIRLET7F2, MIR98, HSD17B10, HUWE1, CHD7, FAM47C, CACNA2D1, SPIN3, UQCRBP1, UBA1,
INE1, USP11, CDK16, APEX2, RBM10, NDUFB11, MIR4476, KIFC3, XKR4, HES5, PLCH2, RPGRIP1L, SKI, FAAP20, TOMM5, ZBTB5, TRMT10B, EXOSC3, TSPYL2, GPR173, CYLD, SSX5, SSX3, CALN1, SPSB1,
VCX3B, MAGEB16, CFP, ELK1, LINC01545, RGN, ARAF, SNORA11C, JADE3, SALL1, MIR93, MIR106B, MIR25, TTC34, MMEL1, FBXO10, KDM5C, SSX8P, XAGE3, SPANXN5, XAGE5, SSX7, GSPT2, MAGED1, EBP,
PORCN, SLC38A5, FTSJ1, NOD2, CFAP74, SNX20, CNEP1R1, ADCY7, HEATR3, BRD7, PCLO, GALNT17, CFAP47, TIMP1, SYN1, MIR221, ZNF674, UXT, ZNF182, ZNF41, UXT-AS1, MIR222, MIR4769, ZNF674-AS1, RP2,
ZNF157, TOX3, LINC00919, THAP3, PHF13, DNAJC11, PRXL2B, RER1, PEX10, VAMP3, POLR1E, LOC100129534, SLC45A1, MIR4251, PRDM16-DT, ACTRT2, MIR3680-1, MIR3680-2, PANK4, IQSEC2, CES1, GAGE12C, GAGE1, GAGE6, WDR13,
CCDC22, TBC1D25, GAGE12H, GAGE12B, GAGE12D, GAGE12E, GAGE12G, RBM3, CACNA1F, GAGE5, GAGE4, GAGE13, GAGE8, FOXP3, PPP1R3F, GAGE7, GAGE12I, GAGE12J, GAGE12F, GAGE2D, GAGE2E, GAGE2A, GAGE2B, GAGE2C, MIR551A,
CHST7, CXXC1P1, GYG2, LINC02911, CASC16, TAS1R1, MCM7, PXDNL, LOC115110, UTS2, SSX1, GLOD5, WAS, SUV39H1, MIR502, SYP, GPKOW, WDR45, MIR188, MIR501, MIR532, MIR362, PLP2, PQBP1, CCNB3,
PRICKLE3, TIMM17B, ERAS, PIM2, SLC35A2, PCSK1N, GATA1, MAGIX, MIR500A, MIR500B, MIR660, TPRG1L, WRAP73, TENT4B, NUDT11, BMP15, MIR4417, SLC9A7, KRABD4, ALDH1B1, IGFBPL1, SMIM1, GFOD3P, LINC01134, LINC01346,
TNFRSF14, LRRC47, C1orf174, LOC284661, DFFB, TNFRSF9, ZCCHC7, PARK7, FRMPD1, SLC25A51, RBL2, ARSH, USP27X-DT, USP27X, PRAF2, HDAC6, DGKK, AKAP4, TFE3, CCDC120, GRIPAP1, KCND1, OTUD5, NUDT10, MIR651,
ZNF81, PPP1R2C, NDP, NOL9, PLEKHG5, TNFRSF25, MIR4689, HES2, ESPN, MIR4252, MIR548F5, CCDC27, PER3, DCAF10, ERRFI1, ARHGEF16, RPL22, RNF207, GPR153, HES3, ARSD, ARSL, PAGE4, PAGE1, MEGF6,
CHD9, MXRA5, LINC01546, ZBTB48, MPC1L, MED14, ATP6AP2, CXorf38, NYX, PHF8, MAOB, MAOA, FUNDC1, TACR1, CALML5, CALML3, TUBAL3, NET1, UCN3, NKD1, CNTN4, PRKCQ-AS1, PRKCQ, CLVS1, ZNF423,
MORN1, ARL5B, ICMT, KIR2DS4, AKR1C8, ANKRD16, IL15RA, FZD8, MIR4683, KLHL21, LOC100130964, GPR34, DDX3X, DIPK2B, KCNAB2, CEP104, NEBL-AS1, SUV39H2, TVP23C, MIR4675, GJD4, MIR1915, MIR1915HG, SKIDA1, ST8SIA6-AS1,
HACD1, CHD5, NEBL, GDI2, TASOR2, FBH1, VCX2, LOC100132831, GPR82, CERS6, RPP38, RPP38-DT, PPIAP30, ACBD7, OLAH, DCLRE1C, MEIG1, MGC12916, RERE, COMMD3, COMMD3-BMI1, SPAG6, BMI1, LOC100499489, LOC100130992,
EBLN1, CREM, AKR1C1, CDRT15, MIR3155B, MIR3155A, CDNF, FTO, LOC399715, SLC39A12-AS1, CUL2, SRRM3, ST8SIA6, AKR1C2, C1QL3, TRDMT1, OTUD1, C10orf67, PTF1A, MINDY3, NMT2, ACOT7, PRPF18, OPTN, FBXW10B,
PLPP5, DNAJC1, RBM17, STAR, LSM1, TP73, BAG4, HSPA14, MANCR, LINC00705, LOC283070, EIF4EBP1, ASH2L, NSUN6, PITRM1-AS1, LETM2, MLLT10, DOK6, VIM, USP9X, MIR1265, PRKX, MTRNR2L1, TM2D2, HTRA4,
DUSP21, FAM171A1, IDO1, PHYH, SEPHS1, BEND7, MCM10, UCMA, ADRB3, DDHD2, LINC00965, MIR4731, AKR1E2, ADAM32, ADAM18, CDRT15P1, SEC61A2, COX10, DHTKD1, AKR1C4, MSRB2, PLEKHA2, NUDT5, CDRT7, FAM27E5,
ADAM2, HS3ST3B1, NPHP4, GOT1L1, ZNF703, LOC728024, TCIM, ELAC2, NSD3, COX10-DT, UPF2, LINC03042, MIR4480, ARSF, CLCN5, CDRT4, TACC1, IL2RA, FLJ36000, EFHC2, PITRM1, PLPBP, ERLIN2, RAB11FIP1, BRF2,
PMP22, FAM95C, USP17L4, MAGOH2P, SCO1, ADPRM, MYH3, USP17L1, KLF6, TEKT3, LINC00707, DIP2C-AS1, MIR5699, LINC00700, CASK, LINC00710, SFTA1P, CELF2-AS2, CDC123, TMEM220, ADGRA2, FRG2B, AKR1C6P, FAM201A, ADARB2-AS1,
IDI1, LINC00200, LARP4B, IDI2, GTPBP4, IDI2-AS1, MYH1, PROSER2-AS1, ECHDC3, SSX6P, ZNF630, ITIH2, KIN, ATP5F1C, BCOR, PIRT, TMEM238L, PFKP, LINC00670, AKR1C3
